Organism: Canis lupus familiaris
Source: Gene Ontology annotations
Aspect: biological process
Evidence codes: IBA biological aspect of ancestor; IEA electronic annotation

Genes annotated directly (4):
- ATL1 (atlastin GTPase 1): involved in, IEA
- ATL2 (atlastin GTPase 2): involved in, IEA
- ATL3 (atlastin GTPase 3): involved in, IEA
- RTN4 (reticulon 4): involved in, IBA; IEA

Genes annotated directly: involved in, IBA (4):
ARL6IP1 RTN1 RTN2 RTN3

GO term: endoplasmic reticulum tubular network membrane organization
A process that is carried out at the cellular level which results in the assembly, arrangement of constituent parts, or disassembly of the endoplasmic reticulum (ER) tubular network membrane.
Identifier: GO:1990809
Parent terms: is a endoplasmic reticulum tubular network organization; is a endoplasmic reticulum membrane organization
